Organism: Bos taurus
Source: Gene Ontology annotations
Aspect: biological process
Evidence codes: IEA electronic annotation

Genes annotated directly (1):
- SERPINB9 (serpin family B member 9): involved in, IEA

Further genes annotated to more specific terms (12):
CHGA, CLNK, GNAI1, GNAQ, GPR15LG, GRP, KIT, NR4A3, RAB44, S100A12, S100A13, SCN11A

GO term: mast cell mediated immunity
Any process involved in the carrying out of an immune response by a mast cell.
Identifier: GO:0002448
Parent terms: is a myeloid leukocyte mediated immunity
Child terms with annotated genes: mast cell degranulation (12)
